Organism: Homo sapiens
Source: ChEA3 tissue library, urinary
Content: genes co-expressed with the factor in samples of this tissue

Co-expressed genes (300):
NPFFR1, RP11-307A17.2, C4orf36, RP11-111M22.2, RP11-566K19.12, OR7E94P, ACBD7, PRLHR, CYSLTR1, KIR3DX1, MEFV, NOS2P3, OR7D2, GNRHR2, RP5-1000K24.2, PCDHA9, ZNF665, SLC26A8, TCF23, SV2C, CFAP54, GRAMD4P3, AP4S1, FTO, SLC24A4,
EYS, BLOC1S6, SAG, LDHBP1, MYT1L, CTB-134H23.3, L2HGDH, LRTOMT, CTC-539A10.7, RP11-74M13.4, RP11-10O17.1, GSG1, ZNF347, ZNF556, FAM9B, CRYBB2P1, TMEM182, C2orf81, SLC27A5, AGBL1, FAM221A, TOGARAM2, ZNF843, FAM9C, ZNF490,
SVOP, PABIR3, CTCFL, SLC4A8, ADAM3A, HELB, RP11-586D19.1, IHO1, HERC2P8, CFAP107, RBM22P2, GPR82, LGI1, PARP15, CHRNB4, HERC2P5, MGAT4C, TTC16, MED9, NWD1, PRR19, HNRNPA1P54, XKR9, RP11-624J6.2, RP11-153I24.5,
DCDC1, RP11-15G8.1, FAM186A, LRRTM4, ZBTB8B, GABRG3, PCDHA4, CEACAM22P, TBC1D8B, GYG2P1, KCNA7, RP11-266L9.1, TMEM239, PRSS40A, RP11-153M7.3, VWC2, OLA1P3, GOLGA6L22, KCTD19, TERB1, ZNF793, TMEM236, RP1-34L19.1, RILPL2, ZNF774,
GPR26, KCNB1, XAGE5, OPRD1, ELOCP33, GRAMD4P7, POU5F1B, GALR1, CFAP97D1, HCN1, ZNF273, CA5B, OR4A14P, RP11-169L17.3, KLRD1, AC008132.13, CCDC73, MS4A10, ZNF788P, MORC4, TCEANC2, CHST6, NIBAN3, KCNE4, DPY19L2P2,
TMEM212, RNF222, RP11-809N15.3, KRT42P, CCDC27, CASP16P, RBMXL3, ZNF470, HNRNPA1P40, TCTN1, PAAF1, HTN1, CYB5R5, KIAA2012, CRX, ZNF674, ORC4, KIF6, SLC19A4P, SPP2, XPNPEP3, C5AR2, COL20A1, MTO1, C12orf76,
CSTL1, LDHAL6CP, MRPS17P1, PACRGL, ASB3, RPL29P25, OTUD6A, PXMP4, OR51E2, PCDH11Y, CEP43, CTD-2521M24.4, SULT1B1, CDKL5, C8orf34, XKR4, CIMIP5, CDHR4, NLRP12, WHAMMP2, STRC, SLC25A45, PGM5P2, ASMT, SLIRP-OT1,
SLCO1A2, BEND2, WDPCP, REDIC1, MOGAT3, PDE6A, RAD51D, ARHGAP22, ZNF169, GLIPR1L2, DNAAF1, CACNG8, SSBP2, FAM74A4, FRMPD2, CCDC122, WDR31, RP1-274L7.4, HOATZ, NLRP8, CNR2, RP11-570L14.1, CD300LG, GOLGA6A, MYH7B,
WTIP, CIBAR1P2, DRAXIN, CELP, CEACAM8, FERRY3, ATP1B4, SPN, PTGES3L, IARS2P1, BNIP3P28, RP11-339B9.1, RP11-58E21.1, MAP1LC3C, RP1-272E8.2, AGBL2, LRRD1, LRRC57, ANKRD66, ZNF26, ADGRD2, KIAA1328, CTRC, C1orf141, USP26,
ATCAY, HTN3, ZC3H12D, ZBTB3, NUBPL, MPLKIP, CLLU1, PLEKHD1, COL28A1, RP11-331G2.6, FBXO48, GOSR1, TYR, CTD-3006G17.2, FRRS1L, SLC6A4, ZNF726, PPP5D1P, SPINK9, DNAH9, SPMIP5, ANKRD30BP2, ZNF568, FAAP24, SLC13A5,
HAMP, OPHN1, SCAI, NEDD4, LCTL, CBLL2, TOPORSLP, DMBT1L1, AL354828.1, PCDHB1, ABHD1, HINFP, ADAMTSL3, MYCBPAP, PCDHGA6, DAND5, SOD2, LRRC74B, LPO, OR5D17P, RP11-56P9.10, CLN3, TAF8, ZNF70, RP11-270M14.1,
LAIR1, SPC25, INO80C, BCL2L14, RP11-805L22.2, RNFT2, C1orf167, ST18, ZNF157, GFOD2, FFAR1, PPP1R26P2, METTL21A, CCDC125, CCR4, NKAP, PABPC1P8, CEP126, AE000660.4, IL23R, DHODH, AC152010.1, GOLGA8R, ANKRD30B, OPN1MW3

Transcription factor: ZKSCAN3 (zinc finger with KRAB and SCAN domains 3)
